Relations of Homo sapiens TMED2 in curated interaction databases, through Pathway Commons

TMED2 interacts with AGR2 (BioGRID) [PMID 30575818]; AKT2 (BioGRID) [PMID 21988832]; ARF1 (IntAct/HPRD) [PMID 11703931]; ARFGAP1 (HPRD) [PMID 11703931]; ATL1 (IntAct) [PMID 17321752]; ATP12A (IntAct/BioGRID) [PMID 28514442, 33961781]; ATP1A1 (BioGRID) [PMID 26344197]; ATP8B2 (IntAct/BioGRID) [PMID 28514442, 33961781]; ATP9A (IntAct/BioGRID) [PMID 28514442, 33961781]; B4GAT1 (BioGRID) [PMID 35271311]; BUB1B (BioGRID) [PMID 35271311]; CALR3 (BioGRID) [PMID 31056421, 34079125]; CALU (BioGRID) [PMID 34079125, 35271311]; CANX (BioGRID) [PMID 35271311]; CASR (IntAct) [PMID 20361938]; CAV1 (IntAct) [PMID 20427317]; CCDC47 (BioGRID) [PMID 35271311]; CCNF (BioGRID) [PMID 36114006]; CD59 (IntAct) [PMID 20427317]; CDK5RAP3 (BioGRID) [PMID 33961781]; CEP128 (IntAct/BioGRID) [PMID 26638075]; CHST8 (IntAct/BioGRID) [PMID 26186194, 28514442, 33961781]; CIT (BioGRID) [PMID 31586073]; CNR2 (IntAct/BioGRID) [PMID 31616248]; COPA (BioGRID/HPRD) [PMID 8703076, 35271311].
TMED2 interacts with CTXN1 (BioGRID) [PMID 33961781]; CYB5R3 (BioGRID) [PMID 31536960]; CYBA (BioGRID) [PMID 33961781]; DDRGK1 (BioGRID) [PMID 32807901]; DIDO1 (BioGRID) [PMID 35271311]; DNAJC25 (BioGRID) [PMID 33957083]; DNAJC30 (IntAct/BioGRID) [PMID 28514442, 33961781]; EIF3I (BioGRID) [PMID 26344197]; ELAVL1 (BioGRID) [PMID 19322201]; EMC1 (BioGRID) [PMID 27342126, 33961781]; EMC2 (BioGRID) [PMID 27342126]; EMC7 (BioGRID) [PMID 33961781]; ERGIC1 (BioGRID) [PMID 26344197]; ERGIC2 (BioGRID) [PMID 33961781]; ERGIC3 (BioGRID) [PMID 33961781]; ERP44 (BioGRID) [PMID 35271311]; ESR1 (IntAct/BioGRID) [PMID 31527615]; ESR2 (BioGRID) [PMID 29509190]; F2R (IntAct) [PMID 21219331]; F2RL1 (IntAct) [PMID 17693410, 21219331]; FAF2 (BioGRID) [PMID 26389662]; FANCD2 (BioGRID) [PMID 31180492]; FGF3 (BioGRID) [PMID 33961781]; FGFRL1 (IntAct/BioGRID) [PMID 28514442, 33961781]; GALNT2 (BioGRID) [PMID 35271311].
TMED2 interacts with GLT8D1 (BioGRID) [PMID 35271311]; GOLGA2 (BioGRID/HPRD) [PMID 11703931, 11739402, 35271311]; GOLGB1 (IntAct/BioGRID) [PMID 28514442, 33961781]; GORASP1 (BioGRID/HPRD) [PMID 11739402]; GORASP2 (BioGRID/HPRD) [PMID 11739402, 33961781, 35271311]; HERC5 (BioGRID) [PMID 33961781]; HLA-B (IntAct) [PMID 17353931]; HNRNPUL1 (BioGRID) [PMID 26344197]; HSCB (IntAct/BioGRID) [PMID 28380382]; HSD17B12 (BioGRID) [PMID 26344197]; HSPA5 (BioGRID) [PMID 36042349]; HSPA8 (BioGRID) [PMID 32687490]; KLF16 (IntAct/BioGRID) [PMID 35140242]; KLF8 (IntAct/BioGRID) [PMID 35140242]; LIPG (IntAct/BioGRID) [PMID 28514442, 33961781]; LMAN1 (BioGRID) [PMID 22939629]; LMAN2 (BioGRID) [PMID 26344197, 35271311]; LMAN2L (BioGRID) [PMID 35271311]; LNX1 (BioGRID) [PMID 29121065]; LRRC59 (BioGRID) [PMID 34079125]; MAGT1 (BioGRID) [PMID 33961781]; MAN1A1 (BioGRID) [PMID 35271311]; MAN1A2 (BioGRID) [PMID 35271311]; MAPT (IntAct) [PMID 35063084]; MCC (IntAct) [PMID 17353931].
TMED2 interacts with MED20 (IntAct/BioGRID) [PMID 25281560]; MMGT1 (BioGRID) [PMID 27342126]; MYBBP1A (BioGRID) [PMID 35271311]; NCSTN (IntAct) [PMID 16641999]; NDUFB10 (BioGRID) [PMID 35271311]; NOD2 (IntAct/BioGRID) [PMID 30833792]; NR3C1 (BioGRID) [PMID 31182584]; OSBPL6 (IntAct/BioGRID) [PMID 28514442, 33961781]; OVOL2 (BioGRID) [PMID 35896951]; P2RY11 (IntAct) [PMID 21219331]; P2RY4 (IntAct) [PMID 21219331]; PA2G4 (BioGRID) [PMID 33961781, 35271311]; PDIA4 (BioGRID) [PMID 34079125]; PGRMC1 (BioGRID) [PMID 35271311]; PMAIP1 (BioGRID) [PMID 32913203]; PNPT1 (IntAct/BioGRID) [PMID 28514442, 33961781]; POMK (IntAct/BioGRID) [PMID 32707033]; PRC1 (BioGRID) [PMID 31586073]; PSEN1 (IntAct) [PMID 16641999]; PSENEN (IntAct) [PMID 16641999]; PTPRO (BioGRID) [PMID 27432908]; RAB18 (BioGRID) [PMID 35271311]; RAB1A (BioGRID) [PMID 26344197, 35271311]; RAB1B (BioGRID) [PMID 26344197, 35271311]; RAB2A (BioGRID) [PMID 35271311].
TMED2 interacts with RAB5A (IntAct/BioGRID) [PMID 31980649]; RABL3 (BioGRID) [PMID 35271311]; RCN1 (BioGRID) [PMID 35271311]; RECQL4 (BioGRID) [PMID 29229926]; RPS10 (BioGRID) [PMID 26344197]; RPS26 (BioGRID) [PMID 26344197]; SAR1B (BioGRID) [PMID 35271311]; SCFD1 (BioGRID) [PMID 35271311]; SDHB (BioGRID) [PMID 22939629]; SEC22B (BioGRID) [PMID 35271311]; SEC23A (IntAct) [PMID 9472029]; SEC23B (BioGRID) [PMID 9472029]; SEC24A (IntAct) [PMID 20427317]; SEC24B (IntAct) [PMID 20427317]; SEC24C (IntAct) [PMID 20427317]; SEC24D (IntAct) [PMID 20427317]; SEC61B (BioGRID) [PMID 34079125]; SMPD2 (BioGRID) [PMID 33961781]; SPPL2B (BioGRID) [PMID 33961781]; SRPRB (BioGRID) [PMID 26344197]; STEAP3 (BioGRID) [PMID 35271311]; SURF4 (IntAct/BioGRID) [PMID 18287528, 35271311]; SYNE3 (BioGRID) [PMID 34079125]; TAGLN (IntAct) [PMID 32774160]; TCTN1 (IntAct/BioGRID) [PMID 26638075].
TMED2 interacts with TCTN3 (IntAct/BioGRID) [PMID 26638075]; TGOLN2 (BioGRID) [PMID 35696571]; TM9SF4 (BioGRID) [PMID 26344197]; TMED1 (IntAct/BioGRID) [PMID 28514442, 33961781, 35271311]; TMED10 (IntAct/BioGRID/HPRD) [PMID 10214941, 10359607, 12237308, 16641999, 18287528, 20427317 and 4 more]; TMED3 (IntAct/BioGRID) [PMID 26186194, 26344197, 28514442, 33961781]; TMED4 (IntAct/BioGRID) [PMID 22939629, 26344197, 28514442, 33961781, 35271311]; TMED5 (IntAct/BioGRID) [PMID 28514442, 33961781, 35271311]; TMED7 (IntAct/BioGRID) [PMID 10359607, 12237308, 18287528, 28514442, 33961781, 35271311]; TMED9 (IntAct/BioGRID) [PMID 9472029, 12237308, 18287528, 26344197, 33961781, 35271311]; TMEM106B (BioGRID) [PMID 33545068]; TMX1 (BioGRID) [PMID 35271311]; TOMM6 (BioGRID) [PMID 31536960]; TRIM67 (BioGRID) [PMID 36215168]; UBL4A (BioGRID) [PMID 23246001]; UQCRH (BioGRID) [PMID 33961781]; USP22 (IntAct/BioGRID) [PMID 28514442, 33961781]; VAPA (BioGRID) [PMID 34079125]; VHL (IntAct) [PMID 17353931]; VIRMA (BioGRID) [PMID 29507755]; YIPF5 (BioGRID) [PMID 35271311]; ZDHHC13 (BioGRID) [PMID 33961781]; ZRANB1 (BioGRID) [PMID 35944360].